abnormal testis size
Mus musculus (genes given as human orthologs), Harmonizome dataset MPO Gene-Phenotype Associations

anomaly in the size of the male reproductive glands (Mammalian Phenotype Ontology, MP_0004849)

Link: http://www.informatics.jax.org/searches/Phat.cgi?id=MP:0004849
Set type: phenotype
Association: gene-phenotype associations from phenotyping studies of knockout mice
Measurement: association by various assays depending on phenotype

Genes (392):
CCNA1, KATNAL1, LMTK2, TASP1, MSH5, SIX5, ATR, AR, HOXA10, PPP1CC, FOXP3, OCA2, FANCG, DNMT3L, CLPP, EHD1, SLC25A31, LHB, DAZAP1, TBPL1, SOX3, SULT1E1, NKD1, ADIPOR2, ROR2,
SP4, TINF2, SPAG16, CDKN2D, SYCE1, PSAP, FANCM, TDRD1, HSF2, FYN, E2F6, FNDC3A, PIWIL1, SBF1, ZFP42, PICK1, ASZ1, USP1, UBE2B, MEN1, CDK2, EIF2S2, YBX3, TRIP13, TKT,
PROKR2, CDKN1B, NR2C2, AFF4, BOLL, GAL, POLG, LIMK2, TGFB2, DAZ2, CNOT7, GOLGA3, CCDC169-SOHLH2, SEPTIN12, NHLH2, TDRD5, BMP4, HIP1, MCM8, SGO2, CADM1, INSL6, ZGLP1, INHBA, CCND2,
FGF9, SYCP3, INSL3, PFDN5, DND1, AMHR2, GTF2A1, MCPH1, CDKN2A, SLC19A2, DMRT1, ACVR2A, ING2, TMF1, TAF4B, HSPA2, CHTF18, PORCN, CUL4A, PLD6, NANOS3, PARL, VPS54, PDPK1, ADRA1B,
MNS1, CBX3, MLH3, MAP2, BRCA2, NKX2-1, ACOX1, FADS2, YBX2, SLC12A2, DRD2, CAMK4, CSF1, BMAL1, TIAL1, HSP90AA1, TEX15, GGT1, RNF8, NXF2, HFM1, ZNF384, JAM3, PRDM9, PCYT1B,
LHCGR, MAD2L2, EPB41L2, UBB, H2AX, TNF, CGA, OVOL1, BAX, EBF2, GJA1, SLX4, SPMAP2, FANCL, PAFAH1B2, LMNA, BMP8B, BGLAP, TDRD6, DYNLT2, CYP11A1, PTDSS2, DPY19L2, KISS1R, NDC1,
PAX8, SYCP1, PEG3, LRAT, ASPM, ARID5B, PCSK1, PMS2, FKBP6, SLC4A2, STRBP, SAFB, PUM1, VDR, CCNE2, ESR1, TP53, DKKL1, STC2, PSMC3IP, SLC14A1, GNRH1, MYBL1, ATAT1, HOXA11,
OTX1, UTP14C, KISS1, HORMAD2, NR0B1, EXO1, EHD4, KDM4D, BUB1, EIF4G3, NR0B2, PPM1D, PIWIL2, PLCB1, MAEL, SYCP2, PANK2, HORMAD1, MLH1, VRK1, SUN1, MYO6, CYP26B1, LEP, ALKBH1,
SPATA22, PEX7, ZBTB16, HTR1B, ADGRG2, PAPOLB, PHF13, PATZ1, GSTK1, NANOS2, DHH, BCL2L2, CIB1, BCO2, RXFP1, FSHB, EWSR1, PLK4, MSH4, ATN1, SOHLH1, CTSV, GHR, SH2D3C, FOXC1,
TDRD7, MDC1, SLC14A2, ZC3HC1, FSHR, PSIP1, FMR1, HMGA1, XPA, GNRHR, CNBD2, GBA2, AGPS, MEI4, KDM3A, CCNB1IP1, KATNB1, FANCC, NPHP1, SPINK2, NR5A1, DHCR24, EGR4, SNORD50A, CPAP,
RNF17, NCOA1, STAR, CHST8, AGO4, SNORD50B, PAFAH1B1, WDR48, FUS, PIN1, PRDM1, KIT, M1AP, NEK1, WT1, MORC1, NOS2, RAD23B, ARL4A, GTF2I, CTCFL, LOC101929327, TDRD9, RANBP9, GPRC6A,
KLHL10, FANCA, PTTG1, HSD17B4, E2F1, PLEKHA1, HELQ, AHR, HPRT1, LIPE, KITLG, NOS1, SOX2, UBR2, BRCA1, SYCE3, TBC1D4, AKAP9, RAD21L1, LHX3, ELOVL2, GTSF1, HMOX1, SPTBN1, ATM,
LASP1, DMC1, ETV5, TERC, TBC1D20, FXR1, RAD51C, CENPB, DMRTC2, SYCE2, ALKBH5, DNAJA1, SIAH1, NPPC, CREM, TAF7L, FHL5, PTH2, TPST2, PIWIL4, SLC26A4, RABL2A, SOX8, INHA, MCM9,
CKS2, CPEB1, JMJD1C, PEPD, KIF18A, PTP4A2, RLN1, NPEPPS, REC8, PRDX4, MEIOB, STX2, MARK2, HDAC2, STUB1, RAD18, EGR1, MEI1, ARX, AQP8, RXFP2, TERT, SMC1B, CLDN11, RNF168,
SNRPE, BCL2L1, SPO11, ZNF148, SNAI2, WWOX, HSPA4, OTX2, SIRT1, KL, UBE3A, MAP7, DDX25, VGF, FANCD2, TEX14, CDKN2C, HMGA2, PUM2, CDK4, AGTPBP1, LAMA2, ENO4, TIMP1, DDX4,
DEDD, MAN2A2, CLCN2, CYP19A1, TDRKH, LGR4, ZNF274, NCOA2, SMAD1, MOV10L1, IP6K1, SGPL1, TSC22D3, AMH, GAL3ST1, CRISP1, SH2B1
